GO term: pyruvate, water dikinase activity
Species: Escherichia coli K-12
Database: Gene Ontology annotations
Description: Catalysis of the reaction: ATP + H2O + pyruvate = AMP + 2 H+ + phosphate + phosphoenolpyruvate.
Identifier: GO:0008986
Synonyms: PEP synthase activity; water pyruvate dikinase activity
Parent terms: is a kinase activity; is a phosphotransferase activity, paired acceptors
Aspect: molecular function
Evidence codes: IBA biological aspect of ancestor; IDA direct assay; IEA electronic annotation

Genes annotated directly (1):
- ppsA (phosphoenolpyruvate synthetase): enables, IDA PMID:4383554; IEA; IBA
